# mRNA 3'-UTR binding

Organism: Pseudomonas aeruginosa PAO1
Source: Gene Ontology annotations
Aspect: molecular function
Evidence codes: IBA biological aspect of ancestor; IEA electronic annotation; ISS sequence or structural similarity

Binding to a 3' untranslated region of an mRNA molecule.

Genes annotated directly (3):
- acnA (aconitate hydratase): enables, ISS
- acnB (aconitate hydratase B): enables, ISS; IEA
- PA1960 (hypothetical protein): enables, IBA

Further genes annotated to more specific terms (2):
PA2680 qor

Identifier: GO:0003730
Synonyms: mRNA 3' UTR binding
Parent terms: is a mRNA binding
Child terms with annotated genes: mRNA 3'-UTR AU-rich region binding (2)
